BL8111 (RAD54L2)
Homo sapiens, Harmonizome dataset NURSA Protein Complexes

Set type: protein complex
Association: protein-protein complex associations by identification of protein in complex recovered using IP-MS
Measurement: protein complex by immuno-precipitation followed by mass spectrometry

Genes (332):
ACTB, N4BP2L2, TBL3, RBM14, RPS2, PCMT1, DDB1, KHDRBS1, EIF2S1, INTS4, HNRNPM, KIF14, CHD4, NUP153, MYL12A, MYH9, XRCC6, SYMPK, HSPA6, TUBB, EEF1A2, RPS27A, FASN, CCT8, CLASP1,
BCKDHA, NOP56, DLD, RPL23A, DDX3X, ILF3, RPL6, BCAS2, RPL3, MEF2A, DYNC1H1, FLG2, ATG3, HNRNPH3, RPRD2, NR2F6, RPL8, NSD3, IQGAP1, GLYR1, TUBB4B, ANXA1, HNRNPA1, JUNB, PDCD11,
PARP1, EIF3F, HSP90AA1, HNRNPK, LMNA, PTGES3, GTF2IRD1, EIF4A3, PDHA1, SNRNP200, FEN1, FUBP3, H1-3, PLEC, FASTKD4, HCFC1, SAR1A, HSPD1, CCT5, MKI67, DNAJB11, PUF60, HLTF, SRP14, RPL7A,
ELAVL1, NCOA5, SEPTIN2, WDR36, CKAP5, RBM10, DAZAP1, RBBP4, PHGDH, HSPB1, GAPDH, NUDT21, MAD1L1, OGDHL, CFL1, RPL21, SRP68, HMG20B, CDC6, TKT, SCYL2, RFC3, DDIT4, HSP90AB1, VIM,
HNRNPC, SFPQ, DCD, HNRNPAB, NDRG1, PRDX1, EEF1G, USO1, RPL11, SMARCC2, PBRM1, DLAT, NUCLEOLIN, MARS1, DDX3Y, RUFY1, PGAM5, RPL13, POLDIP3, MAP2K2, DACT1, SF3A3, HDAC1, CEP170, RIF1,
ORC4, RPS6, H1-10, CDC5L, PATL1, POLR1A, RXRB, RPL4, PRDX2, PPP1CC, EPRS1, SRPK1, RAB33B, RPS7, KIF23, OGDH, U2AF2, PLEKHA4, ALDOA, DDX52, POLR1E, DDX5, CLIC1, PUM1, SCAF8,
TARDBP, DNAJA1, CAPG, KPNB1, LLGL1, RAD54L2, SCAF4, CSTA, CNTNAP4, PDHB, RPL10, EIF4A2, TPI1, HELLS, RAD21, POLR1C, FUBP1, RRM2, HNRNPU, CNOT1, PSMC6, TANC1, RANGAP1, RBM4, COPZ1,
HNRNPL, TUBA1B, H1-1, PDHX, HSP90B1, SEPTIN7, PIAS2, GTF3C5, ANXA7, PDXDC1, EXOSC9, ALYREF, API5, U2AF1, RRN3, DDX50, NOLC1, GALK1, YWHAE, RBM39, HSPA1B, COP1, EEF1B2P3, ACTC1, LDHB,
MATR3, DKC1, SLTM, ARFGAP3, TRIB1, RPL12, PNO1, CLASP2, NHP2, NOP58, RPS4X, TRRAP, NIBAN2, RPL19, TUBA4A, HNRNPF, PCBP2, HNRNPH2, DLST, MMAB, AHNAK, DDX17, PDK3, PSAT1, DNM2,
MED30, NUP155, OSBPL6, RIC8A, YWHAB, EBNA1BP2, RPLP0, RPL7, RAN, WRNIP1, TOP2B, CALR, ENO3, RFC4, HNRNPA2B1, CNOT11, PLOD3, EXOSC6, NUMA1, CSE1L, MAP2K7, RPL9, EFTUD2, NAT10, RMP64,
RFC5, TOP2A, DSP, RCN1, YBX1, RPL17P39, NPM1, DHX9, ACTL6A, XPO1, HSPA8, BCKDHB, LRRC8B, NUDC, TCOF1, EXOSC8, DCAF10, GTF2I, PHF8, MSH6, MOB1A, C4B, NACC1, UTS2, CCT6A,
SMARCB1, MEF2D, SAMD1, SOD1, DDX21, RBM15, TRIP13, RPS3, ANXA2, ILF2, TRAFD1, MYBBP1A, HSPA1L, HSPA5, NACA, RPS8, DBT, RACGAP1, EEF1A1, ANLN, GOT2, ARCN1, EIF4G1, PC, SMARCA4,
TUBA3E, TMPO, AP3S1, HSPA9, ENO1, ST13, WDR5, ATR, PRDX6, MTA2, PCBP1, SEPTIN9, PARVA, RPS4Y1, FCHSD1, SET, PTBP1, PGK1, CHERP, TOP1, RFC1, YWHAG, RFC2, MAGED2, DDX39A,
SF3A1, SIN3A, RPL13A, EXOSC10, ARHGEF2, LDHA, SNRPA1
